immunodeficiency 84
Homo sapiens, Rat Genome Database disease ontology annotations

A primary immunodeficiency disease that is characterized by recurrent sinopulmonary infections from childhood associated with low levels of B cells and impaired early B-cell development and that has material basis in heterozygous mutation in the IKZF3 gene on chromosome 17q12-q21.

Identifier: DOID:0061054
Synonyms: IMD84
Parent terms: is a autosomal dominant disease; is a primary immunodeficiency disease
Evidence codes: IAGP association of genotype and phenotype

Genes annotated directly (1):
- IKZF3 (IKAROS family zinc finger 3): IAGP from ClinVar; IAGP from OMIM; IAGP from ClinVar PMID:25741868
